MRPL4
Homo sapiens, miEAA, miRTarBase mature

microRNAs (11):
hsa-miR-4524a-3p, hsa-miR-3672, hsa-miR-6864-3p, hsa-miR-5007-5p, hsa-miR-651-5p, hsa-miR-6729-3p, hsa-miR-2355-5p, hsa-miR-193b-3p, hsa-miR-4496, hsa-miR-129-5p, hsa-miR-8055
